GPCRs Other
Mus musculus, miEAA, miRPathDB WikiPathways mature

microRNAs (4):
mmu-miR-466b-5p, mmu-miR-466o-5p, mmu-miR-339-3p, mmu-miR-466c-5p
